Organism: Homo sapiens
Source: Enrichr library Enrichr Users Contributed Lists 2020
Set type: gene lists contributed by users
Resource: https://maayanlab.cloud/Enrichr

Genes (43):
- VDAC3 (voltage dependent anion channel 3)
- PFN1 (profilin 1)
- C4B_2 (complement component 4B (Chido/Rodgers blood group), copy 2)
- A2M (alpha-2-macroglobulin)
- RPS5 (ribosomal protein S5)
- RPS13 (ribosomal protein S13)
- KRT4 (keratin 4)
- RPS18 (ribosomal protein S18)
- C4A (complement C4A (Chido/Rodgers blood group))
- RPL5 (ribosomal protein L5)
- CHMP4B (charged multivesicular body protein 4B)
- EEF1G (eukaryotic translation elongation factor 1 gamma)
- JUP (junction plakoglobin)
- PPIA (peptidylprolyl isomerase A)
- CHMP4BP1 (charged multivesicular body protein 4B pseudogene 1)
- RPS17 (ribosomal protein S17)
- PCMT1 (protein-L-isoaspartate (D-aspartate) O-methyltransferase)
- P4HB (prolyl 4-hydroxylase subunit beta)
- RPLP1 (ribosomal protein lateral stalk subunit P1)
- FUBP1 (far upstream element binding protein 1)
- RAC2 (Rac family small GTPase 2)
- RPL26L1 (ribosomal protein L26 like 1)
- RPL36 (ribosomal protein L36)
- EWSR1 (EWS RNA binding protein 1)
- RPL23 (ribosomal protein L23)
- HPX (hemopexin)
- PYGM (glycogen phosphorylase, muscle associated)
- TRIM21 (tripartite motif containing 21)
- RPL24 (ribosomal protein L24)
- HMGB1 (high mobility group box 1)
- RPL34 (ribosomal protein L34)
- C1QBP (complement C1q binding protein)
- KIF2A (kinesin family member 2A)
- RPL26 (ribosomal protein L26)
- RPL21 (ribosomal protein L21)
- GSTP1 (glutathione S-transferase pi 1)
- DSP (desmoplakin)
- RPS23 (ribosomal protein S23)
- ALYREF (Aly/REF export factor)
- C4B (complement C4B (Chido/Rodgers blood group))
- GRB2 (growth factor receptor bound protein 2)
- SRSF3 (serine and arginine rich splicing factor 3)
- CDK1 (cyclin dependent kinase 1)

Gene list: HO36 group
